Gene list: right colon
Species: Homo sapiens
Database: Harmonizome dataset TISSUES Text-mining Tissue Protein Expression Evidence Scores
Description: The proximal portion of the colon, extending from the ileocecal valve usually to a point proximal to the left colic flexure; it develops embryonically from the terminal portion of the midgut and functions in absorption. (BRENDA Tissue and Enzyme Source Ontology, BTO_0000649)
Set type: tissue
Association: protein-tissue associations from automated text-mining of biomedical literature
Measurement: association by text-mining

Genes (200):
MLH1, MSH2, TACR2, KRAS, NRAS, HRAS, PMS2, HTR3A, TACR1, TAC1, MSH6, TP53, REEP5, SLC26A3, MUC2, PYY, VIP, PMS1, AQP8, NTS, CDX2, FAM163A, PIK3CA, CCK, FFAR2,
DNAH8, SLC4A4, TACR3, CDKN2A, CHAT, SST, APC, PLA2G2F, CFTR, ODC1, GAST, MUC5B, MLN, RASSF2, ACAT1, CRH, PLA2G12B, POLR2F, PLA2G3, LCT, CALB1, MPRIP, PDZK1, CALB2, DDX52,
PKNOX2, PRKG2, MUTYH, MUC6, CCKAR, RD3, GUCY2C, CYP27B1, SLC9A3, RASSF1, MBD4, PTGDS, MUC1, SLC16A1, CYP24A1, KRT20, KCNN3, PNOC, HTR6, EDNRB, GCG, ANO7L1, NPR1, CALCA, RAD54B,
KRT7, FFAR3, NQO1, MTHFR, TNFRSF17, MNX1, WDR76, IGF2, PIGP, TRPV6, MPO, SLC5A8, HCAR2, PLA2G12A, HIC1, HNMT, SFRP1, FOS, CTNNB1, TRPM8, PCNA, LCOR, PER3, CYP7A1, TJP1,
TGFBR2, STAM, CYP4F22, GUCA2B, RBCK1, HOXD1, CRHR2, CSN1S1, NUP88, NPY, MYCL, ISX, VDR, PPY, WNT10A, TRPC7, SLC51B, OCLN, XRCC3, EGOT, FHIT, TIMP3, RUNX3, SMUG1, CRHR1,
PRAC1, H1-10, AQP4, NPPA, CACNA1G, GNGT1, SOX10, SORBS2, AQP3, ZNF135, MUC4, CDX1, PLA2G5, DAPK1, PER2, CYP2E1, RAMP1, RASSF5, CDH1, WWP1, CDX4, SLC18A3, LYPLA1, GHRL, TRPV1,
GUSB, MUC13, CCND1, NEUROG3, CCKBR, NR1H4, SLC51A, CLDN8, BAX, TMEM51, TYMS, SLC9A2, GRP, EGFR, STX1B, CFAP74, ACHE, CALCRL, PTGS2, NR3C2, OPRL1, B3GAT1, WTIP, MARVELD2, CLEC11A,
NOXO1, FXYD3, BMPR1A, CD4, MKI67, NXN, ATP1A4, ALB, LGR5, LIN28B, SLC27A4, GLP2R, APOLD1, CALCB, TJP3, MGMT, ELAVL3, LCA10, PLA2G2D, TBXA2R, CAMP, MYOD1, GZMB, PNN, KCNQ5
